Organism: Homo sapiens
Source: DisGeNET, all sources
Class: Disease or Syndrome

Score 0.3 or more (2):
- NKX2-1 (NK2 homeobox 1)
- CACNA2D2 (calcium voltage-gated channel auxiliary subunit alpha2delta 2)

Score 0.1 to 0.3 (129):
HTT, ADCY5, PDE10A, PRRT2, GNAO1, TBP, FOXG1, FXN, FTL, KCNA1, KCNMA1, DYSF, TREM2, PANK2, C9orf72, AARS1, ACAT2, ARSA, ATP7A, CLCN4, CP, CSTB, GAMT, GM2A, GRIA4,
GRIK2, GRIN1, GRIN2B, HNMT, NDST1, KIF5A, MECP2, MRE11, MT-ATP6, MT-ND1, MT-ND2, MT-ND3, MT-ND4, MT-ND5, MT-ND6, MT-TK, MT-TL1, MT-TV, MT-TW, NDUFB8, NDUFS2, CHMP1A, PDGFB, PDGFRB, PIGC,
PITX3, PRNP, PSAP, CLIP1, SARS1, ATXN1, ATXN2, ATXN7, ST3GAL3, SLC6A3, SLC6A8, SLC20A2, SURF1, TAF1, TYROBP, UBTF, EZR, ZNF142, TUSC3, PLA2G6, PRSS12, CRADD, CTDP1, AIMP1, MED23,
TECR, PUM1, KMT2B, SCO2, WARS2, MICU1, SLC9A6, KIF1C, KDM5B, MAN1B1, DHX30, TNIK, RHOBTB2, VPS13A, WASHC4, FRRS1L, NDUFAF3, DCPS, SLC45A1, SEPSECS, MECR, CRBN, RSRC1, ADA2, GPR88,
CC2D1A, NSUN2, PHIP, LINS1, NAXD, NGLY1, FMN2, FERRY3, JPH3, MYORG, TRAPPC11, TSEN34, MBOAT7, CARS2, FBXO31, ALG13, UBA5, ZC3H14, PGAP1, EDC3, OPA3, TSEN2, LMAN2L, MED25, TRAPPC9,
METTL23, IRAK1BP1, B3GALNT2, NPHP3-ACAD11

Score below 0.1, mostly text-mined (37):
SLC18A2 LGI1 CNTNAP2 AFP CACNA1A CLCN3 DPP6 DRD3 ERCC4 FGF9 GABRA2 HLA-A HLA-DQB1 HLA-DRB1 CXCL10 KCNA5 KCNA6 CXCL9 ATXN3 PDE2A PRODH SLC2A1 SLC16A2 SST SGCE
MED17 TARDBP SMUG1 FBXO7 ATXN10 PART1 ATP8A2 HDL3 RNF216 APTX DPYSL5 IGLON5

Disease: Chorea
UMLS: C0008489
